Relations of Saccharomyces cerevisiae PER1 in curated interaction databases, through Pathway Commons

PER1 interacts with SLF1 (BioGRID) [PMID 22271760]; SSA1 (BioGRID) [PMID 22940862]; SSA2 (BioGRID) [PMID 22940862].